Organism: Homo sapiens
Source: miEAA, miRPathDB GO Biological process mature

microRNAs (28):
- hsa-miR-144-3p
- hsa-miR-199a-3p
- hsa-miR-106a-5p
- hsa-miR-8085
- hsa-miR-29b-3p
- hsa-miR-200c-3p
- hsa-miR-140-5p
- hsa-let-7c-3p
- hsa-miR-101-3p
- hsa-miR-6870-3p
- hsa-miR-185-5p
- hsa-miR-29a-3p
- hsa-miR-574-3p
- hsa-miR-19b-3p
- hsa-miR-19a-3p
- hsa-miR-183-5p
- hsa-miR-486-3p
- hsa-miR-130b-3p
- hsa-miR-206
- hsa-miR-1-3p
- hsa-miR-205-5p
- hsa-miR-200b-3p
- hsa-miR-199a-5p
- hsa-miR-6731-5p
- hsa-miR-130a-3p
- hsa-miR-203a-3p
- hsa-miR-9-5p
- hsa-miR-9-3p

microRNA set: cardiac muscle cell differentiation
